PMC6145927-41467 2018 5729 MOESM6 ESM.xlsx-TF Activity Genesets-Larsen ZEB1 UP
Homo sapiens, Enrichr library Rummagene signatures

Study: PMC6145927
Set type: gene sets mined from supplementary tables of open-access papers
Resource: https://rummagene.com/

Labelled up (62):
C1R MYLK ADARB1 JAM3 ZCCHC24 CD70 F2R SPARC SYDE1 FERMT2 ZEB2 COL1A2 STX2 SULF1 DOCK4 CCN1 AXL DIXDC1 CNTNAP1 ANXA6 TCF4 VIM ENPP2 CNRIP1 BGN
FAP DKK3 RECK CYBRD1 PDGFRB FBN1 FHL1 COL6A2 GLT8D2 EMP3 NAP1L3 FBLN1 DOCK10 GAS1 P3H1 RGS4 MSRB3 ST3GAL2 TMEM158 COL6A1 LOXL1 PDLIM3 COL5A2 CFH LIX1L
CHN1 ATP8B2 PMP22 VCAN EPB41L2 IKBIP TGFB1I1 JAZF1 C1S GAS6 CEP170 LAMA4
